Organism: Mus musculus
Source: Gene Ontology annotations
Aspect: biological process
Evidence codes: IEA electronic annotation; ISO sequence orthology

Genes annotated directly (2):
- Usp7 (ubiquitin specific peptidase 7): involved in, ISO
- Acd (adrenocortical dysplasia): involved in, IEA; ISO

Further genes annotated to more specific terms (4):
Wrap53, Cct6a, Terf1, Tcp1

GO term: regulation of establishment of protein localization to telomere
Any process that modulates the frequency, rate or extent of the directed movement of a protein to a specific location in the telomeric region of a chromosome.
Identifier: GO:0070203
Synonyms: regulation of establishment of protein localisation to telomere
Parent terms: is a regulation of establishment of protein localization to chromosome
Regulates: regulates establishment of protein localization to telomere
Child terms with annotated genes: negative regulation of establishment of protein localization to telomere (1); positive regulation of establishment of protein localization to telomere (3)
